Organism: Homo sapiens
Source: miEAA, GO Annotations indirect mature

microRNAs (166):
hsa-miR-519c-3p, hsa-miR-4524b-5p, hsa-miR-33a-3p, hsa-miR-199a-3p, hsa-miR-5692a, hsa-miR-2355-5p, hsa-miR-3133, hsa-miR-6134, hsa-miR-488-3p, hsa-miR-7158-5p, hsa-miR-193b-3p, hsa-miR-4742-3p, hsa-miR-3191-5p, hsa-miR-6810-3p, hsa-miR-1247-3p, hsa-miR-196a-5p, hsa-miR-526b-3p, hsa-miR-5571-5p, hsa-miR-4506, hsa-miR-4708-5p, hsa-let-7b-5p, hsa-miR-548bb-3p, hsa-let-7d-5p, hsa-miR-382-3p, hsa-miR-4770,
hsa-miR-655-5p, hsa-miR-496, hsa-miR-187-5p, hsa-miR-1827, hsa-miR-374b-3p, hsa-miR-497-3p, hsa-miR-1260b, hsa-miR-6727-3p, hsa-miR-4772-3p, hsa-miR-155-5p, hsa-miR-940, hsa-miR-548t-3p, hsa-miR-664b-3p, hsa-miR-519d-3p, hsa-miR-143-3p, hsa-miR-548ap-3p, hsa-miR-93-5p, hsa-miR-6771-5p, hsa-miR-31-3p, hsa-miR-30c-1-3p, hsa-miR-4649-3p, hsa-miR-3611, hsa-miR-4501, hsa-miR-4280, hsa-miR-4279,
hsa-miR-6832-5p, hsa-miR-1281, hsa-miR-3934-3p, hsa-miR-7705, hsa-miR-7158-3p, hsa-miR-4761-5p, hsa-miR-665, hsa-miR-20b-5p, hsa-miR-4478, hsa-miR-3674, hsa-miR-6886-3p, hsa-miR-548ac, hsa-miR-4735-3p, hsa-miR-615-3p, hsa-miR-15b-3p, hsa-miR-7853-5p, hsa-miR-548h-3p, hsa-miR-3679-3p, hsa-miR-7160-5p, hsa-miR-4524a-5p, hsa-miR-199b-3p, hsa-miR-135a-3p, hsa-miR-4286, hsa-miR-1976, hsa-miR-548d-3p,
hsa-miR-3943, hsa-miR-106b-5p, hsa-miR-20a-5p, hsa-miR-3129-5p, hsa-miR-4446-5p, hsa-miR-6893-5p, hsa-miR-579-3p, hsa-miR-6808-5p, hsa-miR-6747-3p, hsa-miR-519b-3p, hsa-miR-423-3p, hsa-miR-33b-5p, hsa-miR-6069, hsa-miR-6841-5p, hsa-miR-6778-3p, hsa-miR-6806-5p, hsa-miR-1298-5p, hsa-miR-548z, hsa-miR-582-5p, hsa-miR-3929, hsa-miR-222-5p, hsa-miR-203b-3p, hsa-miR-377-3p, hsa-miR-196b-5p, hsa-miR-215-5p,
hsa-miR-4313, hsa-miR-6851-5p, hsa-miR-3194-5p, hsa-miR-6776-3p, hsa-miR-3689d, hsa-miR-519a-3p, hsa-miR-545-5p, hsa-miR-548aa, hsa-miR-4747-3p, hsa-miR-6744-5p, hsa-miR-192-5p, hsa-miR-3907, hsa-miR-1178-3p, hsa-miR-16-5p, hsa-miR-105-5p, hsa-miR-18a-3p, hsa-miR-101-3p, hsa-miR-938, hsa-miR-4768-3p, hsa-miR-6755-5p, hsa-miR-4999-5p, hsa-miR-6884-5p, hsa-miR-4680-5p, hsa-miR-485-5p, hsa-miR-361-5p,
hsa-miR-6746-5p, hsa-miR-6807-5p, hsa-miR-1228-3p, hsa-miR-1277-5p, hsa-miR-6840-3p, hsa-miR-153-5p, hsa-miR-1915-3p, hsa-miR-4524b-3p, hsa-miR-4485-5p, hsa-miR-511-5p, hsa-miR-342-3p, hsa-miR-6088, hsa-miR-6752-3p, hsa-miR-6830-3p, hsa-miR-6890-3p, hsa-miR-6734-3p, hsa-miR-6880-5p, hsa-miR-1233-3p, hsa-miR-331-3p, hsa-miR-503-3p, hsa-miR-484, hsa-miR-4722-5p, hsa-miR-7847-3p, hsa-miR-4781-3p, hsa-miR-6728-3p,
hsa-miR-888-5p, hsa-miR-4722-3p, hsa-miR-335-5p, hsa-miR-6801-3p, hsa-miR-186-5p, hsa-miR-6764-5p, hsa-miR-218-5p, hsa-miR-106a-5p, hsa-miR-142-3p, hsa-miR-1250-3p, hsa-miR-33a-5p, hsa-miR-6858-3p, hsa-miR-17-5p, hsa-miR-4732-5p, hsa-miR-6740-3p, hsa-miR-1225-3p

microRNA set: zinc ion transport (GO:0006829)
